Organism: Mus musculus
Source: Alliance of Genome Resources disease annotations
Evidence codes: IEA electronic annotation

Associated genes (1):
- Cdhr1 (cadherin-related family member 1): implicated via orthology, IEA based on CDHR1 (Hsa)

Disease: cone-rod dystrophy 15
A cone-rod dystrophy that has material basis in homozygous mutation in the CDHR1 gene on chromosome 10q23.
Identifier: DOID:0111021
Synonyms: CORD15
Parent terms: is a cone-rod dystrophy
